Organism: Sus scrofa
Source: Gene Ontology annotations
Aspect: molecular function
Evidence codes: IBA biological aspect of ancestor; IEA electronic annotation

Genes annotated directly (3):
- ALKBH4: enables, IBA
- CYP1A2 (cytochrome P450 family 1 subfamily A member 2): enables, IEA
- MMACHC (metabolism of cobalamin associated C): enables, IBA; IEA

Further genes annotated to more specific terms (39):
JMJD1C, I3L6E6, ALKBH2, KDM5B, FTO, KDM5D, ALKBH1, KDM4B, PHF8, KDM1B, ALKBH5, KDM3A, ALKBH3, ALKBH7, RAD23A, METTL3, JMJD6, KDM5C, KDM1A, METTL4, A0A8W4FPJ7, KDM6B, I3LDQ8, PHF2, HR,
KDM4C, RAD23B, KDM6A, KDM3B, RSBN1, A0A287A468, CYP51A1, RSBN1L, KDM7A, KDM2A, KDM5A, KDM4A, A0A287AC28, RIOX1

GO term: demethylase activity
Catalysis of the removal of a methyl group from a substrate.
Identifier: GO:0032451
Parent terms: is a catalytic activity
Child terms with annotated genes: sterol 14-demethylase activity (1); DNA demethylase activity (5); oxidative RNA demethylase activity (8); protein demethylase activity (30)
